Organism: Homo sapiens
Source: Enrichr library DisGeNET
Set type: genes associated with a disease
Resource: https://www.disgenet.org

Genes (9):
CFAP410, COL11A1, COL2A1, DDRGK1, DYM, EXTL3, GPX4, GUSB, PCYT1A

Set: Narrow sacrosciatic notch
